# Hepatitis E

Organism: Homo sapiens
Source: Enrichr library Rare Diseases AutoRIF ARCHS4 Predictions
Set type: genes associated with a disease
Resource: https://amp.pharm.mssm.edu/geneshot/

Genes (200):
ABCD1, ACSL1, ADA2, ADORA2A, ADPRH, AMPD3, ANXA11, AP5B1, APOBR, APOC1, APOL3, APOL6, AQP9, ARAP1, ATF5, BCL3, C1QA, C1QC, C2, C3AR1, CCR1, CCR5, CCRL2, CD14, CD163,
CD274, CD4, CD40, CD68, CEBPB, CH507-9B2.1, CHMP4B, CMPK2, CREG1, CSF1R, CTDSP1, CTSB, CTSD, CTSH, CTSS, CTSZ, CYBA, CYBB, CYP27A1, CYTH1, CYTH4, DHX58, DTX3L, EFHD2, EHBP1L1,
EHD1, ELF4, ELL, EMILIN2, EPSTI1, FCGRT, FLVCR2, FTL, FURIN, GAA, GAK, GBP1, GBP2, GM2A, GMIP, GPR132, GPR84, GRAMD1A, GRINA, GRN, HCK, HCLS1, HELZ2, HLA-A, HLA-B,
HLA-DRB1, ICAM1, IFI30, IFI35, IFIH1, IFIT2, IFIT3, IFNGR2, IL10RA, IL13RA1, IL15RA, IL1RN, IL27, IRF5, IRF7, IRF9, ISG20, ISY1-RAB43, ITGAX, KHNYN, LACTB, LAMP1, LAP3, LAPTM5, LGALS9,
LILRB1, LILRB2, LILRB3, LILRB4, LITAF, LYN, MAN2B1, MAPKAPK2, MGAT1, MMP19, MOB3C, MSC, MX1, MX2, MYO1G, MYO9B, NADK, NCF1, NCF1C, NCF2, NFKB1, NFKB2, NFKBIE, NINJ1, NOD2,
NPL, NUCB1, OAS1, OAS2, OAS3, OASL, OGFR, OSCAR, PARP10, PARP12, PARP14, PFKFB3, PIK3AP1, PIK3R5, PILRA, PIM3, PLAUR, PLEKHO1, PLEKHO2, PML, PPP1R18, PRKCD, PSAP, PTPN1, RAB20,
RAPGEF1, RELB, RHOG, RIPK1, RNF19B, RPS6KA1, RSAD2, RXRA, SBNO2, SECTM1, SH3BP1, SHFL, SIGLEC1, SIGLEC9, SIRPA, SLAMF7, SLC15A3, SLC2A6, SLC43A2, SOCS1, SPHK1, SPI1, SQOR, SRC, STAT6,
STK40, STX11, STXBP2, TAP1, TCIRG1, TFEB, THEMIS2, TICAM1, TLR2, TLR8, TMBIM1, TMEM127, TNFAIP2, TNFRSF14, TNFRSF1B, TNIP1, TOM1, TRAF1, TRIM25, TYMP, TYROBP, UNC93B1, VASP, ZC3H12A, ZNFX1
